Mesenchymal cells, Lacrimal gland
Mus musculus, singleCellBase

Subtypes: Mes1; Mes2; Mes3; Mes4
Papers: Defining epithelial cell dynamics and lineage relationships in the developing lacrimal gland
Tissue: Lacrimal gland

Markers, PMID 28576768 (2):
- Mfap5 (microfibrillar associated protein 5)
- Ly6a (lymphocyte antigen 6 family member A)

Markers, PMID 28576768 (3):
- Gap43 (growth associated protein 43)
- Ly6a (lymphocyte antigen 6 family member A)
- Mfap5 (microfibrillar associated protein 5)

Markers, PMID 28576768 (4):
- Coxfa4l2 (cytochrome c oxidase associated subunit FA4L2)
- Sec23a (SEC23 homolog A, COPII coat complex component)
- Ly6a (lymphocyte antigen 6 family member A)
- Mfap5 (microfibrillar associated protein 5)

Markers, PMID 28576768 (3):
- Ckap2 (cytoskeleton associated protein 2)
- Ly6a (lymphocyte antigen 6 family member A)
- Mfap5 (microfibrillar associated protein 5)
